gastric mucosal hypertrophy
Homo sapiens, Harmonizome dataset DISEASES Text-mining Gene-Disease Association Evidence Scores

OMIM mapping confirmed by DO. [SN]. (Human Disease Ontology, DOID_8757)

Set type: disease
Association: gene-disease associations from automated text-mining of biomedical literature
Measurement: association by text-mining

Genes (12):
GAST, PHYH, MCM8, AREG, ALB, CCR7, PPY, ACTB, ACTG1, ATP12A, ATP4A, IL4
